# protein deglutamylation (GO:0035608)

Organism: Homo sapiens
Source: miEAA, GO Annotations indirect mature

microRNAs (123):
hsa-miR-1273h-5p, hsa-miR-1281, hsa-miR-1285-5p, hsa-miR-1287-5p, hsa-miR-1297, hsa-miR-1343-3p, hsa-miR-149-3p, hsa-miR-150-5p, hsa-miR-1827, hsa-miR-197-3p, hsa-miR-1976, hsa-miR-23a-5p, hsa-miR-23b-5p, hsa-miR-25-3p, hsa-miR-26a-5p, hsa-miR-26b-5p, hsa-miR-30b-3p, hsa-miR-3135a, hsa-miR-3187-3p, hsa-miR-32-5p, hsa-miR-340-3p, hsa-miR-3622b-5p, hsa-miR-363-3p, hsa-miR-367-3p, hsa-miR-3689a-3p,
hsa-miR-3689b-3p, hsa-miR-3689c, hsa-miR-3689d, hsa-miR-3690, hsa-miR-375-3p, hsa-miR-3929, hsa-miR-4254, hsa-miR-4279, hsa-miR-4293, hsa-miR-4325, hsa-miR-4435, hsa-miR-4465, hsa-miR-4478, hsa-miR-4485-5p, hsa-miR-4494, hsa-miR-4529-5p, hsa-miR-4535, hsa-miR-4649-3p, hsa-miR-4653-3p, hsa-miR-4684-5p, hsa-miR-4699-3p, hsa-miR-4701-5p, hsa-miR-4716-5p, hsa-miR-4722-3p, hsa-miR-4722-5p,
hsa-miR-4728-3p, hsa-miR-4728-5p, hsa-miR-4735-5p, hsa-miR-4764-5p, hsa-miR-4768-3p, hsa-miR-4775, hsa-miR-4776-5p, hsa-miR-4781-3p, hsa-miR-4797-5p, hsa-miR-485-5p, hsa-miR-493-5p, hsa-miR-499b-5p, hsa-miR-500a-3p, hsa-miR-501-3p, hsa-miR-502-3p, hsa-miR-508-5p, hsa-miR-548e-5p, hsa-miR-548s, hsa-miR-5690, hsa-miR-576-5p, hsa-miR-588, hsa-miR-590-3p, hsa-miR-6083, hsa-miR-6128, hsa-miR-6134,
hsa-miR-615-5p, hsa-miR-6501-3p, hsa-miR-6507-5p, hsa-miR-6512-3p, hsa-miR-6513-3p, hsa-miR-660-3p, hsa-miR-665, hsa-miR-6720-5p, hsa-miR-6727-3p, hsa-miR-6736-3p, hsa-miR-6747-3p, hsa-miR-6771-3p, hsa-miR-6778-3p, hsa-miR-6779-5p, hsa-miR-6780a-5p, hsa-miR-6783-3p, hsa-miR-6785-5p, hsa-miR-6787-3p, hsa-miR-6791-3p, hsa-miR-6799-5p, hsa-miR-6804-3p, hsa-miR-6808-5p, hsa-miR-6827-3p, hsa-miR-6829-3p, hsa-miR-6830-5p,
hsa-miR-6836-3p, hsa-miR-6840-3p, hsa-miR-6849-3p, hsa-miR-6851-5p, hsa-miR-6852-5p, hsa-miR-6880-5p, hsa-miR-6883-5p, hsa-miR-6884-5p, hsa-miR-6893-5p, hsa-miR-7106-5p, hsa-miR-711, hsa-miR-7160-5p, hsa-miR-766-3p, hsa-miR-767-5p, hsa-miR-7703, hsa-miR-7847-3p, hsa-miR-8062, hsa-miR-92a-3p, hsa-miR-92b-3p, hsa-miR-939-3p, hsa-miR-940, hsa-miR-99a-3p, hsa-miR-99b-3p
